# mitotic spindle pole

Organism: Candidozyma auris
Source: Gene Ontology annotations
Aspect: cellular component
Evidence codes: IEA electronic annotation

Either of the ends of a mitotic spindle, a spindle that forms as part of mitosis, where spindle microtubules are organized; usually contains a microtubule organizing center and accessory molecules, spindle microtubules and astral microtubules.

Genes annotated directly (1):
- B9J08_003034: located in, IEA

Identifier: GO:0097431
Parent terms: is a spindle pole; part of mitotic spindle
